Organism: Candida albicans SC5314
Source: Gene Ontology annotations
Aspect: molecular function
Evidence codes: IBA biological aspect of ancestor

Genes annotated directly (1):
- CAALFM_C205050CA (glucose N-acetyltransferase): enables, IBA

Further genes annotated to more specific terms (6):
- CHS2 (chitin synthase I)
- GPI1 (phosphatidylinositol N-acetylglucosaminyltransferase)
- CHS8 (Chs8p)
- CHS1 (chitin synthase)
- CHS3 (chitin synthase)
- SPT14 (phosphatidylinositol N-acetylglucosaminyltransferase)

GO term: acetylglucosaminyltransferase activity
Catalysis of the transfer of an N-acetylglucosaminyl residue from UDP-N-acetyl-glucosamine to a sugar.
Identifier: GO:0008375
Synonyms: GlcNAc transferase activity
Parent terms: is a UDP-glycosyltransferase activity; is a hexosyltransferase activity
Child terms with annotated genes: chitin synthase activity (4); phosphatidylinositol N-acetylglucosaminyltransferase activity (2)
